USF1 C2C12 MM9
Mus musculus (genes given as human orthologs), ChEA3, ENCODE ChIP-seq library

Content: genes bound by the factor in one ENCODE ChIP-seq experiment

Putative targets (1725):
AP1G1, TASP1, PTGS2, IRAK1BP1, SNRPB, EGR2, ZCCHC7, NDUFAF6, MCCC1, PRUNE2, PLCXD2, GPSM2, NDEL1, RIDA, SMPD3, SNRPA, HMGN1, IPO4, TESK2, KRR1, TRUB2, GLB1, ATF6B, CCNH, BTBD8,
PIMREG, MCM8, ANKHD1, ACAP2, GID4, ARL8B, SPG21, FBXO25, SYNJ1, DRC3, CCNT1, AIP, SIRAL1, RRAGB, CLN5, CNOT1, VCP, SCAND1, THAP6, STK10, MRPL36, ARHGAP12, IGBP1, RAD50, PATL1,
COQ10B, CEBPA, PPCS, TSC22D4, BNIP3L, NAA50, TOGARAM1, PPT1, ATXN2, RFC1, NOL11, TM9SF4, PSMB3, MCM7, HIF1A, SLC5A6, MINK1, TMEM185B, PECR, CORO1B, CEP63, HOXC4, RUNX1, YAP1, TSR1,
ARHGAP35, STX4, PIP5K1A, PIM3, LIPG, EIF5B, TAF4B, SPCS2, PMM2, PDXDC1, NNT, KHDRBS1, PLD3, RNF181, PLA2G12A, RTF2, HOXC11, OSBPL2, MAPRE2, UROD, PTGES2, DDIT3, TTC33, AP1S2, CLPP,
RNLS, GTF3C6, ESYT1, TBCCD1, FBXL5, DPP7, GTPBP10, PSMA4, TWNK, SIPA1L3, SWSAP1, FAABTP, TOP1MT, URGCP, SLC39A8, ATP6V0B, HOXA11, YWHAB, ATF4, PRPF39, GET3, SBNO1, MTHFR, TBC1D20, ANGPTL2,
WARS2, CRAT, CDC25A, SLC30A3, HPS5, CNOT4, NR3C2, PXT1, MRPL27, BCL7C, SIK3, TXLNG, LARP1, TEN1, HCFC1R1, TTI2, SLC39A11, QSOX2, MDN1, DDX39B, GNPAT, ATG10, PTDSS1, DNAJC8, MIR22,
CHAF1B, RC3H2, SNX18, XRN2, YTHDF1, MIEF2, SLC38A1, HEXD, NOL6, NEAT1, TCN2, HSPA9, SAYSD1, PDCD2, ORC4, DIP2B, RPL23, GPR137C, NUDCD3, METTL2A, NCKIPSD, TRAPPC8, DPM2, IER5, AARS1,
ARV1, TSPYL1, VPS37C, TMEM106B, RAB20, AKAP11, WLS, E2F1, TLE3, LIN54, USP15, TAF12, GPATCH3, FAM13B, SLC25A14, LRIG3, IPO13, TXNDC5, WDR89, HSPBAP1, ZFR, DRG2, PRXL2B, ANAPC15, ADCK5,
MXD4, CTSB, FRAS1, SUMF1, FIG4, NUDT9, RAD9A, SMC3, ANXA5, MT2A, MIR484, HNRNPDL, ATXN3, POGLUT1, USP2, CLCN6, DYNLT5, TMEM127, SRSF2, SEC61A2, KLHL20, RNASEK, KCNN4, RPUSD2, PPP1R10,
WDR7, WDSUB1, ZNF292, FLCN, TBC1D13, TNRC6C, ERCC6L, UBE2F, CD164, PMF1, FBXW4, DHX35, RETREG1, ATP6V1D, CCDC167, LRPPRC, SCO2, SIRAL2, PPCDC, KDM4B, WDR19, DSN1, SHPK, ARAP1, TTC39A,
FADD, ACTG1, ABCF1, RPL18, SLC35A5, MS4A10, INTS6, PHF20, ADAMTSL4, LPIN2, MT1A, SLC35H1, KLF10, ST6GALNAC3, MTCH2, SLC35D4, DUSP7, EAF2, RRP9, GLA, PAXIP1, STT3A, VPS26A, ADAM10, RPPH1,
TXN2, RAB31, DNAAF10, ZNF318, METTL27, PELP1, STON1, PHF5A, EPG5, LRRC8D, NIT1, PSMD9, HSDL1, MAN2C1, UBN1, MAP2K1, ADH1A, DLEU2, CFAP57, RBM3, NAGK, PSME3IP1, YPEL2, DOLK, CHEK2,
MBD6, VPS26C, FAXC, ASXL2, RPL13A, GCC2, EIF1B, MRPL43, RHOBTB1, HELQ, DCTN4, CHCHD4, PIP4K2C, PITRM1, SPNS1, ATP6V0D1, TMEM186, DNAJC13, CENPP, KIF11, REPIN1, PPM1A, TMEM9, SRXN1, AP3M1,
FAM76A, ELK1, OGFOD3, RSU1, TMEM258, FKBP11, SLC31A2, SEC11C, RUNX3, TICAM1, GRAMD4, H2AC25, IRGM, RPL8, RPS6KA2, MAGT1, DNAJC16, CCNYL1, TSC1, FLVCR2, SLC25A44, BANP, UBA6, SLC49A4, PARP1,
MECR, ZC2HC1C, SLC26A11, MEGF9, FBP2, SEPTIN2, MFSD11, SERF2, LONP1, SIRT2, GGNBP1, CBX5, LONRF3, MARCHF8, MED28, FBLIM1, MTERF2, SLC38A2, POGLUT3, TMPPE, NPTN, CCDC61, ALDH2, SNN, FANCF,
RSPRY1, SLC20A1, KLHL28, CMIP, ARPC5, DYNLT4, LIPE, PKN2, S100A6, FUBP3, PLA2G2E, NOL4, SPACA7, UROS, RHEBL1, DACT3, FBXO33, SRRM3, CDK7, HMOX1, VPS37B, PDP2, TCEAL1, VPS16, REXO2,
RPL30, PRSS23, DERL2, ATF1, CUL5, TUG1, MAP2K2, EIF4A1, ATP7A, LAMP1, AK8, ATP5F1A, SRD5A3, RBM15B, MC1R, MBTD1, VMA21, ATP8B3, INF2, UBAP2, CWF19L2, USPL1, LRIG2, UBE2I, MRM1,
CERS6, YBX2, KLHL24, RAD51AP1, SRFBP1, HSP90B1, MICU1, DTYMK, LRRN4CL, RABGAP1, PNPO, NUBPL, AHCYL2, TFAP4, NMNAT3, SLC25A19, PDCD2L, CAMK1, HSBP1, ZBTB26, EARS2, ATRAID, SOCS5, PTPA, QTRT1,
SMCR8, HCFC2, PARL, CGN, DHX29, DCAF7, TTK, MTTP, USP5, HNRNPH3, NUP188, SEPTIN7, BPTF, STX6, IGF2R, U2AF2, SEPTIN11, TMEM126B, HNRNPM, COQ7, CCN4, CALR, KPNB1, NSUN6, JOSD1,
LMLN, MOB1B, CCT3, LAPTM4A, KRTCAP2, ACE, MYBBP1A, HSF2, PCGF2, CHCHD3, VDAC2, CYTIP, EXOSC5, NAGLU, GADD45B, TBC1D25, CHRNA1, ACOT6, DVL2, KLHL22, MAPRE1, SEH1L, FBXL3, PLA2G6, TPST2,
PFDN2, DERL1, VGF, DDX55, CNDP2, EXOSC1, COMMD3, POP1, NOP10, MRPL45, U2SURP, DPH1, CSTF1, DEGS1, TNFRSF21, SDF4, ANXA6, TIMM10, HERC1, ATP6V1C1, PRELID1, SYNRG, TBCEL, SPECC1, BBS7,
PRPF3, COQ8A, BAG2, TAGLN2, SLC30A7, MAP1LC3B, CDCA2, NAGPA, MIEN1, CHEK1, ARF6, LIPT2, CCDC142, MTERF3, EIF4B, ILDR2, SASH1, KIF20B, PPFIA4, PKN1, RPUSD4, DNPEP, ENOX2, SELENOW, NARF,
ARMCX2, DEPDC7, SLC33A2, RCAN1, ZSWIM8, PEX10, WWP2, OTOS, DHX9, RPS28, TMEM134, KANSL1, CEP57, EPHX1, PYROXD1, TADA1, PPAT, PRR9, ZBTB40, MLX, JMY, TRIM55, RNF146, PALM2AKAP2, TARS1,
BDH1, PDXK, STAM, AMPD2, SNORA17A, TIMM44, CCAR1, FBXL2, SMAD7, GRAMD2B, SCAP, CLCN7, SLC12A7, MTREX, SYT13, IFI30, RPL27A, SLC25A33, DDX5, COPS7A, CXCL1, ZSWIM4, TMCO4, FEN1, PDCD6IP,
PCYOX1L, ZYX, CTIF, CC2D1B, PYCR3, GTF2F1, LIN52, HOXB7, TLE6, ARL1, TEX10, ARHGAP23, STAT3, EIF4ENIF1, COMMD10, NR1D1, REEP3, EIF3A, SLC35E3, MSTO1, CAMKK1, EFTUD2, ZBTB24, RRS1, HOOK2,
TOP3A, RAI14, LAMTOR1, CLN3, ZNRF3, SLC35B3, GDPGP1, TBK1, ORAI2, ST13, GOLGA2, GTF2H1, SUMO3, NAT10, PPRC1, DBP, NEURL2, SGSH, USO1, RREB1, PEPD, ACAT1, USP32, BCKDHA, LRRC71,
MIR5100, TRIP6, UBTD1, RUFY1, TTC21B, ATP5PD, VPS11, OTUD3, SNX8, PITX3, TRPM7, MRGPRE, GMFB, HOXA3, RDH5, CCNG2, HEXA, ZBTB1, SGIP1, TSLIG1, CFDP1, LATS2, CNR1, NDUFV1, PBDC1,
PLIN2, ZNRD2, HSD17B7, ENOPH1, ATP5PB, GSTM1, RAPSN, ZBTB10, LMBRD1, ARHGAP1, FBXO5, ANGPT1, ETFDH, ALOXE3, NAMPT, CHAC1, CNNM2, H3C3, KAT7, ATP6V0E1, LONRF1, MAST2, QTGAL, CBX6, HHIPL1,
ATP6V1F, GNPTG, CLNS1A, NFX1, PTPDC1, CARF, PPM1L, FOXM1, PDP1, IFRD1, SNORD99, BLOC1S1, KAT6A, ST3GAL1, DCLK1, VPS35, VAC14, LZTS2, NUP214, CNPY3, RNFT2, ACTN1, SLC25A46, SLC30A5, SNORA21,
GTF2H5, ASB2, TRIM25, GNPDA1, RSRC1, TCOF1, LSS, SRPK2, RPL11, RABEP1, TPP2, CIAO1, JUNB, INTS6L, DCTN2, STUB1, FOXRED2, TANC2, EHMT2, TNFAIP3, TMC6, DMAC2, DYNLT2B, ADNP2, TMUB1,
SCAF1, MAX, ANKRD12, KANK2, SCYL1, SUCO, NCEH1, M6PR, TMEM169, PAICS, B3GALT6, TIMM9, MRPS18A, HOXC12, HOXA4, LFNG, EXOC1, ZHX2, ATP2B1, IRS1, DYM, LUC7L3, PER1, SMAD6, GET4,
PYURF, CTSD, H2AC12, PCNA, ZFR2, NRDC, INTU, COMMD8, SELENOF, AIMP2, FAM32A, RXYLT1, COQ4, CANX, PLA2G5, NOP56, PARP2, DCUN1D1, CNBD2, MSMO1, QDPR, TMED2, BRF2, ACOX1, EIF5A,
GRN, TMEM147, CAMK2D, TMEM144, SAE1, TTC3, MSANTD2, DNAAF19, ODAD3, RNASEL, MITF, ARMCX6, COMTD1, PHC2, GIGYF2, NEU1, FKBP5, DNAJB11, UBAP2L, ZMYND12, ALG1, NSMCE2, AP5Z1, SORD, HSPA12A,
CDKN2C, LGMN, CNKSR3, PRKCSH, YAF2, MFHAS1, COMMD4, POLR3A, MRPL2, FOXD1, LZTFL1, ARFGEF2, FDPS, C1QTNF2, PGM2, SETD3, KIF5B, BABAM2, NRBF2, GZMK, DUSP4, LHFPL7, NFKBIB, GAREM2, RRAGC,
HACL2, FBL, TMEM256, SLC66A1, MGRN1, TMEM192, USP16, PCED1A, PIKFYVE, ATP6V1G1, SCLY, GRPEL2, KRT80, URB1, STT3B, ATOSA, IRF9, USP39, SUB1, SCFD2, FAHD1, MED4, PLA1A, MCPH1, DNAAF1,
CLUH, TLR6, DYRK1A, RALB, OLR1, UVRAG, CCDC150, TMEM33, SLC35F6, TDG, TMEM43, NUP54, ACSF2, PPP2R5C, TTC13, RBM15, MCRIP1, ZMYND8, UBE4B, EIF2S1, SLC43A1, WBP2, ZNRF2, DDX11, TAF6L,
CBARP, GATA4, C1QBP, LRRC58, CD63, BRD2, DAZAP1, CPEB2, TRIM37, FAM107B, RPLP2, TSR2, RCHY1, CFAP20, OGDHL, FHIP2A, GORASP1, HMGCL, TAF8, ZDHHC1, ALDH6A1, RPP38, RUFY3, VPS8, GABARAPL2,
SNAP29, CDK4, MBD1, MCCC2, MED11, RBBP4, LMNB1, LIPN, ZZZ3, GGA2, CCDC126, GOLIM4, ATIC, OSBP, IMPDH2, RAB11FIP1, RMI1, ATG5, XPNPEP3, MARF1, WDR81, PANK3, NANP, SMNDC1, GTPBP2,
TRMT6, PRRC2C, HOXC5, ACTA2, BRAT1, HOXC13, RDH11, PET117, SELENOS, EIF4E, OXNAD1, POLA2, HOXA1, CEP95, GPX1, COQ8B, FMR1, TMEM97, BLNK, SF3B5, POP7, SPPL3, TOPORS, KLHL30, TCP11L2,
ADK, SEC24A, BCAS3, BCAS2, SLC26A2, ETF1, TCEAL9, ATP5MG, BLM, KDM3B, VMA22, TMED10, SENP8, GTF2IRD2, EEF1G, ATP13A3, PRCP, RPAIN, DCLRE1C, USP36, GDI2, DPH3, POLR1G, GAREM1, CISD2,
CLP1, SURF1, ADNP, CETN3, ALKBH5, VPS50, G6PC3, TBC1D24, CLTC, DOHH, HNRNPH2, BBS9, GNAI2, STK4, AATF, RALBP1, ATM, ATP6V1H, COPRS, TMEM150A, TSACC, IDUA, SET, PEX1, PIP5K1C,
GNS, PCBP1, PLA2G4A, DLX2, NME6, ANKRD16, P2RX4, USP31, FKBP9, ILF3, ZC3H3, SEC24C, AGTRAP, HOXC6, DAZAP2, LSM4, NUAK2, KLF3, FZD7, AP3D1, PTBP1, ACD, BAHCC1, RLIM, PDE4A,
AVPI1, PRDX4, SNRNP35, DHX33, TCERG1, UNK, MPV17, NAB2, DDX3X, SUZ12, TLR4, EBNA1BP2, GALT, PIP4P1, SNORD43, STC2, DENND6A, RRN3, HOXA11-AS, RCC1, TXNDC16, CHM, SUPV3L1, KAT14, IGF2BP2,
OSBPL1A, IDH1, CEP120, TEF, TTC17, DBI, TMEM11, SLF2, DGAT2, SRP68, LIMA1, EIF3B, XTBD1, SSC5D, CUTA, PGRMC2, CENPC, ODF2, WDFY1, ATP6V1A, PAK1IP1, IMP4, SURF2, CWC25, PSME3,
JTB, PRR5, IFT88, MOSPD1, SLC35B1, RIOK2, FAM171B, ESRRA, ENTPD4, MYO9A, CAND1, MATR3, RAB5A, RNF19B, DEPDC1B, RELB, SLC68A1, MRRF, HS2ST1, NAPEPLD, HMG20A, DUSP1, TEX2, B9D1, PRMT3,
SNORA3A, ACKR3, FOXJ3, PARP11, ILK, TOP1, HOXC10, CCNK, ABCB6, IMMT, SLC25A5, PTP4A1, MIR22HG, SLC12A6, TXNDC9, GCAT, NAA40, EIF2B5, R3HCC1, WDR62, UBALD1, TMEM131, FDX2, UQCRQ, LAPTM4B,
NR6A1, EEF2K, NME1, TRMT1, SLC10A6, KLF6, TMF1, FAM168B, DLG1, CDK5RAP3, PMS2, HNRNPK, SLC36A1, HERPUD2, RAB22A, FOXK2, RPL3, FBXO10, TMEM38B, DNAJB9, MPND, REV1, SLC16A1, CUL3, AKT1S1,
ARMCX3, RFESD, ZNFX1, RPS6KA5, XPOT, AVL9, FCGRT, TRIM16, SEC23IP, PHC3, CCDC9, CTNS, RAB34, GBA1, HDAC5, MTCH1, SERAC1, OSBPL8, RBM4B, MTFR1L, PICALM, PARP3, PNISR, RARG, RBM18,
HDLBP, UBQLN4, H2AZ1, AGT, UBA1, RARA, SLC16A13, SELENOK, AFG2A, POLR3D, WIPF2, MEX3D, GLYR1, FOXP4, CYP20A1, TCEAL8, WDR77, LAMTOR4, USP28, POLG, TIGD2, SPP1, PARD6B, RHNO1, CTDP1,
CAP1, ARMC1, ALDH1L2, EIF4G1, ZRANB2, CYTH3, SLC17A5, FAF1, UBFD1, ST3GAL4, LAP3, ESPL1, WIPI1, BRD4, GPD1L, GEM, GALK1, PTPN23, CRY1, ADAR, ASB18, MICAL2, ATP6V0C, SDE2, UTP23,
EIF3F, NOP2, RNF40, ARFRP1, TRMT10A, EGLN2, GPR146, LMTK2, MIR762, SKP2, ATF2, GAA, CCDC86, SNORD104, TPP1, TNPO2, UBE2B, CHKA, GNA13, PSMB10, CDV3, ARF4, RNASEH2B, MBD5, PPP3R1,
KCTD9, RETREG2, WDR12, PLAT, TTC32, PNO1, RPLP1, FASN, IL3RA, SLC10A3, VPS18, NFATC3, TRIM68, YWHAG, SMAD2, GSE1, SNX32, HPS3, PDK2, KLHL17, NEK2, MGAT1, HDGF, BMP2K, SC5D,
TTC21A, RNF185, AP4M1, CAPN10, NBN, MCTS2, SIRT1, IFI27L1, ORAI3, ARL2, DNPH1, CSF1, FUCA2, LRRC8A, GNB2, PIGP, RAB24, DTNBP1, OSTM1, TRAPPC6A, GINS4, PIAS2, IRS2, IRAK4, ZC3H11A,
METAP1D, RBBP6, KAT5, PLSCR1, MMS19, CTNNA3, CYP27A1, BRCA1, SRM, MANF, MFSD1, GPR39, MFF, KLF16, CHAF1A, NOLC1, RCBTB1, MEPCE, HNRNPA3, DEPDC1, PYCR2, TLCD3A, HMGA2, TSR3, RPL34,
HPS1, UBXN1, LPIN3, TPRKB, SPRYD4, GBX2, CUEDC2, IFRD2, COX5A, THUMPD3, CCDC22, NUP50, MRPS18C, PPP1R8, NUP93, METAP1, CCDC43, FAM50A, ATOSB, DYRK1B, LRFN4, NPAT, IRGC, BTBD19, SNX2,
PABPC1, RMND1, BHLHE40, OTUD1, UBXN4, EXT2, FBXO48, RPL19, SUGT1, ZBED6, UBR5, TTC7A, ADCK1, MKNK1, DOK4, ESR2, CORO7, TBC1D15, HNRNPA1, SNRNP25, DCXR, ZFYVE26, DCAF13, RANBP2, ZBTB25,
NAPA, CACUL1, SLC37A3, BST2, ZXDC, UCKL1, TBC1D5, TBPL1, THRAP3, SKAP2, TMEM47, MAPK12, DPAGT1, UBE2Q1, TMEM132A, RAB5B, PTPN14, PIAS4, INSIG1, OSGEP, ACAA2, PRKG2, ATP5MC1, EIF4H, MCM3,
GABARAP, ARL8A, MED17, SEMA3E, RAB3IL1, EN1, LDHA, LNPK, GALNS, BDH2, PNPLA7, BSG, SPRED3, VPS33A, PRKG1, PARP6, ZBTB21, ACYP1, TRIM46, LAMA5, SCARB2, SLC25A32, GYG1, GTF2A1, TRIP10,
SCAPER, TMEM86A, UBXN6, UTP20, ADH5, PLPBP, GTF2IRD1, CCDC91, SLC35E4, KHSRP, SWAP70, ASPSCR1, EEF2, MAPKAPK3, SOCS2, IPO7, HAUS6, ARRB2, SIRT6, SLC38A7, CLTA, SDC4, AFF4, ZGPAT, PI4KA,
GCSH, SCAMP3, PRKAG2, EME1, NRAS, NOL8, CDIP1, SLC61A1, FAM20C, STAC3, FBXO7, BTF3L4, THOC6, ARL5B, AQP5, OGFOD2, AMMECR1L, ACY1, CNPPD1, BTBD7, STK11IP, ATPAF2, YBX1, VDAC1, TRAPPC2L,
GIT2, CHSY1, MTX3, DCAF11, MRPL23, UTP18, H2BC12, ACO2, SGO1, FAM180A, RAN, RPS11, TOMM6, EIF1, SLC35B4, CAVIN4, NBR1, MTSS2, TTC39B, SPRYD7, VPS41, INO80, VAPA, SESTD1, TMEFF2,
U2AF1L4, PRELID3A, GUSB, MYL12A, WSB1, WEE1, PGD, CDK20, LIN28B, TATDN2, PRKAR2B, UQCC5, POLDIP2, HAGH, NUCLEOLIN, TMA16, KDSR, ABHD11, ATG14, ALDH3A2, MTHFD1, SLC25A36, SS18L1, ERAP1, STMN1,
VNN1, NDUFA7, TNPO1, EPS15L1, LACTB2, KDM3A, ZFYVE1, DHPS, CREBRF, GATB, PARD6A, FAM117A, USP38, USP9X, APEX1, RNH1, DDX39A, JPH1, AMDHD2, LRRC39, SCARNA17, GOLGA3, LIG3, SLC20A2, CEP164,
LAMTOR2, ZDHHC16, RAB3GAP2, COMMD9, COBLL1, KHK, BCCIP, CIB1, SNORD42B, MAFG, GOT2, WDR4, LY96, DUSP18, AURKA, ATP6V1E1, ATG3, ARMCX4, ATF7IP, CFLAR, CCM2, RBM48, TBC1D17, SPHK1, POGLUT2,
MNT, COA7, SLC33A1, TTLL11, CXCL9, PPP1R14B, MAFF, AP2M1, ABRACL, PLTP, MCM2, PBXIP1, SHMT1, ANAPC13, DTX3, TYMS, UAP1L1, TOM1, SRSF3, RPL23A, SEPHS2, RPA1, USP27X, LGALS9, ECSIT,
EXO5, SOX8, MCOLN1, TOMM20, CSTB, CIZ1, VMA12, ALG8, CHKB, SLC7A5, NUFIP1, RAB21, SEC62, EIF5A2, GFUS, PTPRS, SSBP4, CNPY2, BLOC1S3, KANSL1L, PSAP, ORC6, TMEM126A, GAPDH, TMPRSS9,
SWI5, ST3GAL5, TMEM101, ARMC9, IP6K1, DDT, POLR2H, PUS7L, SDAD1, SGTA, MRPS18B, MTDH, TOM1L2, ADHFE1, CLK2, ELOVL5, PES1, SLC6A15, AHR, PHF20L1, SMYD4, RRP7A, ELOVL4, MLXIP, PCM1,
CHPF2, PPA1, HMGN2, ABHD10, MAPK3, POLR2G, GNL3L, ALKBH7, TMEM238, PUS1, PLAUR, ZBTB5, ZFP62, NR1D2, MUL1, WDR59, AKAP10, WDR43, LAMTOR5, HSPH1, HOGA1, KDM6A, THUMPD2, SNX16, ALAD,
EML4, BCL6, RHEB, B3GNT9, CHIC1, SPHK2, DHRS7B, TBL2, XRRA1, C1QTNF6, ARMCX1, KIDINS220, RBM19, EXTL2, COPZ1, PLBD2, PHB1, KCTD2, BAX, PRKAR1A, PSMA7, STARD13, FNIP2, ANLN, DUSP3
